FMN binding
Danio rerio, Gene Ontology annotations

Binding to flavin mono nucleotide. Flavin mono nucleotide (FMN) is the coenzyme or the prosthetic group of various flavoprotein oxidoreductase enzymes.

Identifier: GO:0010181
Synonyms: flavin mononucleotide binding
Parent terms: is a ribonucleotide binding; is a anion binding
Aspect: molecular function
Evidence codes: IBA biological aspect of ancestor; IDA direct assay; IEA electronic annotation

Genes annotated directly (5):
- iyd (iodotyrosine deiodinase): enables, IDA PMID:24153409
- hao2 (hydroxyacid oxidase 2 (long chain)): enables, IEA
- tyw1 (tRNA-yW synthesizing protein 1 homolog (S. cerevisiae)): enables, IEA
- ppcdc (phosphopantothenoylcysteine decarboxylase): enables, IBA
- pnpo (pyridoxamine 5'-phosphate oxidase): enables, IEA

Genes annotated directly: enables, IEA; IBA (4):
ndor1, porb, nos1, mtrr
